Organism: Homo sapiens
Source: ChEA3 tissue library, liver
Content: genes co-expressed with the factor in samples of this tissue

Co-expressed genes (300):
DECR1, EVA1A, ASGR1, CDO1, CYB5A, ISOC1, CFHR2, ETFRF1, AIG1, PON3, AGMO, MPC1, CYP39A1, PHYH, ECI2, AMBP, BCHE, TMEM220, NR1H4, RIDA, HNMT, RUNDC3B, EPHX2, ACAT1, PCTP,
ACADM, BCKDHB, CRYL1, SERPINA6, LYSMD2, ALDH2, CRYZ, SDHD, ADI1, AADAC, PLPBP, CYP2J2, NAT2, LECT2, HIBADH, MTHFS, CPB2, PON1, HMGCL, ANGPTL3, HSD11B1, FCN3, CLYBL, SLCO1B1, SMIM19,
NAAA, SERPINC1, SMIM14, ACADS, APOH, CBR4, ACSM3, CAT, SLC25A13, TPMT, GLYATL1, C8A, LACTB2, MTARC2, HSD17B6, SPRYD4, TTPA, KHK, ASGR2, AKR1C4, TRPM8, ECHS1, DMRTA1, FAM149A, CRLS1,
TMEM176B, GLYAT, SNX4, SLCO1B3, HIBCH, QDPR, SERPINA4, ADH1A, RAPGEF4, AZGP1, FOLH1, HADH, GCSH, SCP2, ETFA, DNAJC25, CD14, APOF, NIPSNAP3A, APCS, TDO2, KLKB1, ACAA2, CFHR1, AGXT2,
ETFDH, AK3, ALB, C8B, LRRC28, C11orf71, CIDEB, SUGCT, HOGA1, ADK, FBXO8, ALDH9A1, GBA3, DDO, IDNK, PEMT, RBP4, RNFT1, PEX3, ALDH8A1, PXMP2, IGFALS, BORCS7, CYP2C9, HAO1,
RBKS, FAH, ADH1B, CLU, SAT2, CES5A, SCCPDH, SLC25A20, TCEA3, HAO2, FBP1, NIT2, CD302, ANGPTL6, CCL16, CCDC198, A1BG, MMUT, ACBD4, GIPC2, GAMT, CYP27A1, CYP4F2, GSTZ1, CCDC28A,
HAGH, HADHB, TSPAN12, ADH4, CFHR4, BHMT2, SHMT1, PCBD1, PRODH2, N4BP2L1, LCAT, SLC17A3, CTSO, KMO, GC, THPO, ECHDC3, LYRM1, AGMAT, ADHFE1, SERPINA11, C4BPB, NDRG2, IVD, TEX30,
SLC27A5, DNASE1L3, BBOX1, ATPAF1, ACOT12, OAF, F13B, SDC2, ECH1, CYP2C8, DNAJC19, FDX1, AADAT, ARG1, GATM, NDFIP1, ENO3, ACY1, TAPT1, THNSL1, NUDT6, PBLD, TMEM254, MGMT, GAS2,
RBP5, CIAO2A, UPB1, TTC38, GBP7, OTC, RNF130, GLT1D1, FCGRT, MCEE, MAOB, GPD1, CNDP1, MSRA, MOCS2, TMT1A, FXYD1, MGST2, PIPOX, SEPTIN4, SPP2, RDH16, MTCH2, GCKR, COX11,
ECHDC1, SLC25A47, UGP2, ACADL, GKAP1, RAMP3, ORM2, ADH6, ABHD6, C1R, PLA2G12B, ASPDH, CDC37L1, HMGCS2, TMEM82, TRIM55, DAO, MGST1, PANK1, PAH, APOA5, DHRS12, CNIH1, CFHR3, PNPO,
HACL1, TTC36, BTD, PGM1, EBAG9, PHYHD1, KNG1, LEAP2, GRB14, BDH2, EPB41L4B, ABHD14B, FMO3, NADK2, PROC, CD1D, SRD5A2, PEBP1, FOLH1B, LRRC2, CHPT1, ACAD8, MRPL32, MAIP1, PLSCR4,
PIGP, GRHPR, ACMSD, KLHL2, SIRT5, CLEC4G, GOT1, FAHD2A, CD4, HSDL2, NMRK1, PECR, ABCG5, RGN, PTS, BTBD16, SLC46A3, HAAO, TMEM53, AQP11, HSD17B13, SUCLG2, SLC27A2, SLC2A2, AMT

Transcription factor: HHEX (hematopoietically expressed homeobox)
